GO term: phosphatidylserine lysophospholipase A1 activity
Species: Drosophila melanogaster
Database: Gene Ontology annotations
Description: Catalysis of the reaction: a 1-acyl-sn-glycero-3-phospho-L-serine + H2O = sn-glycero-3-phospho-L-serine + a fatty acid + H+.
Identifier: GO:0120560
Synonyms: phosphatidylserine lysophospholipase A1-type activity
Parent terms: is a lysophospholipase A1 activity
Aspect: molecular function
Evidence codes: IBA biological aspect of ancestor; IDA direct assay

Genes annotated directly (1):
- CG15111 (uncharacterized protein): enables, IDA PMID:40138185; IBA
